Organism: Dictyostelium discoideum
Source: Gene Ontology annotations
Aspect: molecular function
Evidence codes: IBA biological aspect of ancestor

Genes annotated directly (1):
- fpgt: enables, IBA

GO term: fucose-1-phosphate guanylyltransferase activity
Catalysis of the reaction: beta-L-fucose 1-phosphate + GTP + H+ = diphosphate + GDP-beta-L-fucose.
Identifier: GO:0047341
Synonyms: GTP:fucose-1-phosphate guanylyltransferase activity
Parent terms: is a guanylyltransferase activity
